# Wolfram Syndrome Progression (Hypothesis)

Organism: Homo sapiens
Source: Enrichr library Elsevier Pathway Collection
Set type: genes taking part in a curated pathway
Resource: http://www.transgene.ru/disease-pathways/

Genes (18):
EDEM2, ADCY8, SLC2A2, CISD2, WFS1, ABCC8, HSPA5, BCL2, INS, ATF4, ERN1, CLDN5, ATF6, EIF2AK3, SLC2A1, EDEM1, XBP1, KCNJ11
